Organism: Homo sapiens
Source: Harmonizome dataset GeneRIF Biological Term Annotations
Set type: biological term
Association: gene-biological term associations from literature-supported statements describing functions of genes
Measurement: association by literature curation

Genes (84):
S100P DDB1 JAK2 CDKN1C INCA1 PLK1 CBX5 TPPP MCM4 ENSA FGF2 ALK PKD2 FOXM1 CDK1 PCNA H1-2 HEXIM1 ANGPT1 CDC6 CDK2 WEE1 RB1 H1-1 CUL4A
SMARCB1 NPM1 CCNG1 CRH SRSF11 HES1 CCND1 EGFR H1-5 CCP110 MYC TGFB1 CDKN2C SKP2 DACH1 DYRK1B TFF1 ID2 CCNA1 CCNB1 CHEK1 CDT1 CDK7 RUNX1 NBN
PPP2R2B MASTL KRAS RPA2 ERBB2 CKAP4 PRKN CDKN2A CENPA CDK4 DLG1 RACK1 DTL BRAF CDC20 CCNA2 ATR ROCK1 ATM DKK1 CDKN1B PKD1 H1-3 RBBP8 CDKN1A
CDK8 CCNE1 ALB PIK3CA CCND2 CDK6 MAD2L1BP POLM NPAT

Gene list: cdk
